protein lipoylation
Macaca mulatta, Gene Ontology annotations

The lipoylation of peptidyl-lysine to form peptidyl-N6-lipoyl-L-lysine.

Identifier: GO:0009249
Synonyms: peptidyl-lysine lipoylation; protein-lipoic acid cofactor linkage
Parent terms: is a peptidyl-lysine modification; is a protein maturation
Aspect: biological process
Evidence codes: IEA electronic annotation

Genes annotated directly (3):
- LIAS (lipoic acid synthetase): involved in, IEA
- LIPT1 (lipoyltransferase 1): involved in, IEA
- LIPT2 (lipoyl(octanoyl) transferase 2): involved in, IEA
